Organism: Homo sapiens
Source: Enrichr library Rare Diseases AutoRIF Gene Lists
Set type: genes associated with a disease
Resource: https://amp.pharm.mssm.edu/geneshot/

Genes (101):
ABO, AFM, APOC2, APOE, APP, ATP2A1, ATXN1, ATXN3, BIN1, BOLL, BPI, C2, C3, C9orf72, CA2, CACNA1S, CAV1, CD4, CDK4, CEBPD, CELF1, CELF2, CHAD, CIC, CKM,
CLC, CLCN1, CNBP, COIL, CRH, CTCF, DDX5, DMD, DMPK, DMWD, ERCC1, ERG, FAS, FKRP, FMR1, GAA, GAL, GLA, HP, HTT, IGFBP3, INS, INSR, KCNJ2, KCNN3,
KIT, LDB3, LIG1, MAL, MAPT, MBNL1, MBNL2, MBNL3, MEF2A, MMD, MSH2, MSH3, MSH6, MTM1, MTMR1, MYC, MYOD1, MYOG, NAV1, NODAL, NUCLEOLIN, PAM, PEPD, PGD, PMP22,
POLE, POMC, POMT1, PRKCG, PRKN, PRL, PTH, RAN, RBFOX1, REN, RHO, RYR1, RYR2, RYR3, SCD, SCN4A, SCN5A, SIX5, SP1, STAU1, TG, TNF, TNNT2, TPM3, TRH,
TYR

Gene list: Paramyotonia congenita
